# propionate-CoA ligase activity

Organism: Escherichia coli K-12
Source: Gene Ontology annotations
Aspect: molecular function
Evidence codes: IBA biological aspect of ancestor; IDA direct assay; IEA electronic annotation

Catalysis of the reaction: ATP + propanoate + CoA = AMP + diphosphate + propanoyl-CoA.

Genes annotated directly (2):
- acs (acetyl-CoA synthetase (AMP-forming)): enables, IDA PMID:15327942; IEA
- prpE (propionyl-CoA synthetase): enables, IDA PMID:22834299; IEA; IBA

Identifier: GO:0050218
Parent terms: is a short-chain fatty acid-CoA ligase activity
